# PROPYLTHIOURACIL

Organism: Homo sapiens
Source: Probes & Drugs

Targets (9):
- DIO1 (iodothyronine deiodinase 1): inhibitor
- FBXO3 (F-box protein 3): biochemical pActivity 4.75
- FFP: biochemical pActivity 4.3
- LPO (lactoperoxidase): biochemical pActivity 5.12
- MPO (myeloperoxidase): covalent; biochemical pActivity 5.4
- PTGS1 (prostaglandin-endoperoxide synthase 1): biochemical pActivity 5.18
- TAS2R38 (taste 2 receptor member 38): agonist; biochemical pActivity 5.68; cellular pActivity 5.7
- TPO (thyroid peroxidase): inhibitor; biochemical pActivity 5.47; drug target
- TSHR (thyroid stimulating hormone receptor): biochemical pActivity 5.0
